# phosphatidylinositol phosphate kinase activity (GO:0016307)

Organism: Danio rerio
Source: FishEnrichr library GO Molecular Function 2018
Set type: genes annotated to a Gene Ontology molecular function

Genes (10):
pik3c2g, pik3c2a, si:rp71-17i16, pik3c2b, pik3cb, pik3cd, zgc:158659, pik3cg, pip4k2aa, pik3ca
